PMC10119310-41598 2023 33059 MOESM4 ESM.xlsx-KEGG-geneset-MAP3K7 MAP3K7
Homo sapiens, Enrichr library Rummagene kinases

Study: PMC10119310
Set type: gene sets mined from supplementary tables of open-access papers
Resource: https://rummagene.com/

Genes (171):
AWAT2, TACR2, MYL12B, CD276, CHAD, UGT2B28, NEU3, IDH2, ALDH3A2, GNAT3, OR2D2, TREH, CYP3A5, CYP4A11, ADH4, PRKACA, GUSB, BAD, MAPK9, COX8C, CYP4A22, SPIRE2, HLA-DMB, UGT2B10, MYL6B,
GANC, CLDN20, PLA2G2E, IFNA4, DBH, UGT2B15, IFNA17, NRAS, NAMPT, POLR1E, IFNA7, IL17RB, VAMP7, CSGALNACT2, RPA3, FLCN, CDK1, GSTM1, ATP1B1, ACSS1, TAF13, ADH1B, IFNA8, ITGA3, HEXB,
ANAPC5, AKT2, CREB1, CYP26A1, ARPC4, RAB5B, TGFB1, ABL1, GRIN2C, CUL1, WNT4, PTGS2, IFNA21, ONECUT1, NR1H3, GGT7, MYL12A, UGT2B17, CA1, IFNA2, MAP3K1, SRR, UGT2B11, ABCC2, IFNA6,
CACNG8, PLXNA1, IFNA5, CYP3A43, DPM2, RXRG, INS, IFNA16, MAP2K1, RIPK1, PLA2G2F, YARS1, MYH15, DVL1, ALDH9A1, SPCS1, AOC3, SOAT2, UGP2, HS6ST1, PARP3, PLA2G2A, DGKD, IL4I1, IL12B,
CCL7, RPS15, IFNA1, ATP1B2, CDO1, B3GALT5, ITGA4, DBT, DVL1P1, ITGB2, NAT2, POLR2L, PSMF1, RNASEH1, ADAM17, SRSF9, HSD17B3, CXCR1, P2RX1, AKR1B15, IFNA14, TPM2, PLA2G6, ITGA5, ERBB2,
ADSS1, PARVG, ADH1A, CACNA1A, PPARG, AKR1B10, PIP4K2B, BAX, NAT1, GFPT1, SOD1, LEF1, TFPI, PRKCG, SHMT2, IFNA10, PIGK, CNOT2, UGT2B7, GSTP1, UGT2B4, ALDOB, AKT1, MT-CYB, ADH1C,
PIKFYVE, GOT2, CD40, GSTM5, BID, HADHA, PNPT1, CD19, MAPK10, ATG5, CREBBP, UCHL1, LAMP2, DDB2, PTPRJ, ACOX1, PRKCQ, IFNA13, MME, BRAF, ANAPC7
